Set: HP_ABNORMAL_ELECTROPHYSIOLOGY_OF_SINOATRIAL_NODE_ORIGIN
Species: Homo sapiens
Database: MSigDB 2026.2.Hs, Human Phenotype Ontology
Description: Abnormal electrophysiology of sinoatrial node origin. An abnormality of the sinoatrial (SA) node in the right atrium. THe SA node acts as the pacemaker of the heart. [https://orcid.org/0000-0002-0736-9199]
Exact source: HP:0011702

Members (81):
ABCC6, ABCC9, AKAP9, ALPK3, ANK2, ARSB, BANF1, CACNA1C, CACNA2D1, CACNB2, CALM2, CASQ2, CAV3, DEPDC5, DLST, DNMT3A, DST, EMD, EPAS1, FEM1B, FH, GAA, GFM2, GNB2, GNB5,
GPD1L, HCN4, HEPHL1, IRF4, KCNA5, KCND3, KCNE1, KCNE3, KCNE5, KCNJ8, KIF1B, LDB3, LMNA, MAX, MDH2, MYH6, MYH7, MYO1H, MYPN, NF1, NKX2-5, NPPA, NRAP, PEX5, PKP2,
POPDC1, POPDC2, PRKAG2, RANGRF, RET, RYR1, RYR2, SCN10A, SCN1B, SCN2B, SCN3B, SCN5A, SCNN1A, SDHA, SDHAF2, SDHB, SDHC, SDHD, SEMA3A, SGO1, SLC25A11, SLMAP, TBX5, TMEM127, TNNI3K,
TNNT2, TPM2, TPM3, TRDN, TRPM4, VHL
